Organism: Drosophila melanogaster
Source: Gene Ontology annotations
Aspect: cellular component
Evidence codes: IEA electronic annotation

Genes annotated directly (1):
- REG: part of, IEA

GO term: proteasome activator complex
A multisubunit complex that activates the hydrolysis of small nonubiquitinated peptides by binding to the proteasome core complex.
Identifier: GO:0008537
Parent terms: is a protein-containing complex; part of proteasome accessory complex
